# sarcoglycan complex (GO:0016012)

Organism: Homo sapiens
Source: miEAA, GO Annotations indirect mature

microRNAs (45):
hsa-miR-629-5p, hsa-miR-192-5p, hsa-miR-647, hsa-miR-6089, hsa-miR-511-5p, hsa-miR-6830-3p, hsa-miR-5695, hsa-miR-21-5p, hsa-miR-604, hsa-miR-5680, hsa-miR-3152-3p, hsa-miR-4477a, hsa-miR-641, hsa-miR-1305, hsa-miR-627-3p, hsa-miR-320e, hsa-miR-4698, hsa-miR-33a-3p, hsa-miR-335-3p, hsa-miR-8063, hsa-miR-215-5p, hsa-miR-3199, hsa-miR-6839-3p, hsa-miR-365b-5p, hsa-miR-3926,
hsa-miR-8052, hsa-miR-590-3p, hsa-miR-4307, hsa-miR-4316, hsa-miR-519e-5p, hsa-miR-365a-5p, hsa-miR-4480, hsa-miR-6759-3p, hsa-miR-1294, hsa-miR-409-3p, hsa-miR-4761-5p, hsa-miR-335-5p, hsa-miR-6762-3p, hsa-miR-4506, hsa-miR-519d-5p, hsa-miR-515-5p, hsa-miR-5008-5p, hsa-miR-3617-5p, hsa-miR-607, hsa-miR-10b-3p
